DMBX1 (diencephalon/mesencephalon homeobox 1)
Homo sapiens, ChEA3 tissue library, colon

Content: genes co-expressed with the factor in samples of this tissue

Co-expressed genes (300):
MRPS23, SIM2, CHAF1B, DPF1, LRRC8E, ACTR3B, DPF2, IQCF1, GINS3, ARHGEF4, KCNJ11, UFD1, CCNF, ZNF584, MCOLN3, WDR62, KLC3, GTSE1, TTL, SPC24, PAK6, FSD1, TP73, RCN2, AP1S3,
ZNF121, C16orf95, CFAP57, ZNF695, CTD-2643K12.1, GSTO2, TYRO3, ATP8B3, NEU3, LETM2, AC007040.11, CGB7, IQANK1, NEK2, RAET1E, MRPL40P1, KLHL31, AUNIP, TEDC2, RBM28, SLC35D4, SEH1L, NPLOC4, OTX1, GINS4,
KIF2C, SLC29A4, NOM1, SERTM1, DFFA, SKA1, DDX55, COA7, DHX30, LRGUK, FAM234B, DMKN, ZNF425, UHRF1, DBF4B, PRR11, USH1G, ARMC3, RTBDN, CHRNA5, ESCO2, SEPTIN12, FOXD4, DDX19A, NPM1P40,
CDT1, SRCIN1, BIRC5, DRC3, HECW1, MAGEB3, LIN52, RP11-20E23.1, STKLD1, CES1P2, ALKBH4, C1orf146, AC004381.6, THOC5, TUBGCP4, RP11-312B18.1, CBX2, ZNF16, OFD1P17, PDZD7, TEX26, DNAAF3, CCDC77, PRAMEF2, KAT7,
HROB, RP11-336F14.1, KRT10-AS1, C1orf216, RP1-217P22.2, KIF18B, MROH2B, SMARCE1P5, CMSS1, ASS1P2, CDH15, EPOP, GTPBP3, OR51N1P, PLD6, FBXW11P1, NPM3, KCNV2, RPS6KL1, KLHL7, EXOSC2, SPAM1, POLR3K, KIF18BP1, RPL12P25,
TIMM50, RABEPK, TBX4, STRIP2, NUP93, BPIFC, RP11-317B3.2, ZNF74, METTL16, ZNF620, FAM161A, LSM3P5, FAM241B, KIF23, CLLU1, GUCY2F, GRM6, OR4A2P, AMER3, PXYLP1, ITGB3BP, KARS1P3, KREMEN2, LIPK, CGB2,
SHCBP1, ELAC2, TMEM40, SAPCD2, HSPD1P8, RECQL4, CDCA4, BOP1, MAD2L2, B3GNT4, TROAP, METTL6, KCNJ14, RUVBL2, RP11-4M23.7, THEM4, RP13-580B18.1, CHEK1, ACP7, AC005033.6, TIPIN, C9orf153, CDK4P1, RP11-339B21.8, POMGNT2,
SHQ1, RP11-252C24.2, MRTO4, ESPL1, RP11-429A20.2, RTL10, ORC1, PARP2, SLC9A7, DHX57, RP11-329N22.2, NPHP1, CAMK2N2, MAPT, PDE12, AC109344.1, UBE2S, LRRC72, TRIML2, ADSS1, RAB36, RP11-1113C11.2, MCM8, FANCE, SGO1P1,
RP11-296C13.1, CDC20, FANCA, FBXO44, DHX37, BUD23, FUT1, ACTN2, TRPM8, CHEK2, SCLY, CFAP418, MISO1, RARRES2P3, SPRED3, CAD, PKMYT1, GRK7, TFAP4, CT45A2, TMEM232, PCLAF, CDCA5, TMEM120B, HSPA4L,
DRC7, YY1P1, NCAPG2, ABCF2, ZIC2, PNO1, MED17, RDM1, AL356289.1, RP11-681L4.2, SOX5P1, ARID3C, RP11-436P7.1, DSC1, AC092106.2, AMH, TRIM64DP, GINS2, FAM131C, MATN4, JAG2, EXOSC9, PCGF6, MCHR2, ZNF684,
STIP1, INTS4P1, RP11-134E15.1, LDHAL6A, WDR76, ITPRIPL1, RHO, NXNP1, CMC2, ZNF430, RPL22P19, RPGRIP1L, TCOF1, KCNA7, POLR1G, PRRG3, GPR33, C2orf81, SLC25A19, FANCD2, RP11-317B7.2, NOC2L, KCNH5, LINGO2, NME1,
ABCB9, SGO2, PHAF1, ZNHIT3, COA1, MTND4P2, TRAP1, WRAP73, CIMIP5, C4orf17, OCM2, RP11-62L10.1, XRCC2, HMGB3P14, HEATR6, NMU, KRTAP9-6, MRPL2P1, CYLC2, CUBNP1, PAXIP1, PPM1J, THOP1, PPP1R8P1, RP11-261B23.2
